# abnormal bone marrow development

Organism: Mus musculus (genes given as human orthologs)
Source: Harmonizome dataset MPO Gene-Phenotype Associations
Set type: phenotype
Association: gene-phenotype associations from phenotyping studies of knockout mice
Measurement: association by various assays depending on phenotype

anomaly in the formation of the soft, pulpy tissue filling the medullary cavities of bones (Mammalian Phenotype Ontology, MP_0000168)

Genes (7):
- CASP3 (caspase 3)
- GSTA4 (glutathione S-transferase alpha 4)
- IL6ST (interleukin 6 cytokine family signal transducer)
- KHDRBS1 (KH RNA binding domain containing, signal transduction associated 1)
- MZF1 (myeloid zinc finger 1)
- NLK (nemo like kinase)
- PPARG (peroxisome proliferator activated receptor gamma)

Link: http://www.informatics.jax.org/searches/Phat.cgi?id=MP:0000168
